Gene list: posterior lateral line neuromast development (GO:0048919)
Species: Danio rerio
Database: FishEnrichr library GO Biological Process 2018
Set type: genes annotated to a Gene Ontology biological process

Genes (24):
abhd12, atoh1a, atp1b2b, atp2b1a, dkk1b, erbb2, eya4, fgf10a, ildr1b, irx4a, lef1, llgl1, llgl2, neurod1, ngfrb, rspo3, rtn4a, rtn4rl2a, shroom3, slc12a5b, smad5, tgfb1a, tnfrsf19, wnk1b
